Organism: Homo sapiens
Source: Harmonizome dataset GO Molecular Function Annotations 2025
Set type: molecular function
Association: gene-molecular function associations from curated gene annotations
Measurement: association by literature curation

Genes (49):
- REXO2 (RNA exonuclease 2)
- APLF (aprataxin and PNKP like factor)
- ENPP2 (ectonucleotide pyrophosphatase/phosphodiesterase 2)
- ISG20 (interferon stimulated exonuclease gene 20)
- AEN (apoptosis enhancing nuclease)
- EXO1 (exonuclease 1)
- RAD9A (RAD9 checkpoint clamp component A)
- FEN1 (flap structure-specific endonuclease 1)
- DCLRE1C (DNA cross-link repair 1C)
- NME8 (NME/NM23 family member 8)
- NME5 (NME/NM23 family member 5)
- POLGARF (POLG alternative reading frame)
- CNOT7 (CCR4-NOT transcription complex subunit 7)
- EXOSC6 (exosome component 6)
- DCPS (decapping enzyme, scavenger)
- EXOSC7 (exosome component 7)
- NME1 (NME/NM23 nucleoside diphosphate kinase 1)
- EXOSC3 (exosome component 3)
- REXO4 (RNA exonuclease 4)
- PDE12 (phosphodiesterase 12)
- REXO1 (RNA exonuclease 1 homolog)
- TREX1 (three prime repair exonuclease 1)
- FAN1 (FANCD2 and FANCI associated nuclease 1)
- ZC3H12A (zinc finger CCCH-type containing 12A)
- REXO5 (RNA exonuclease 5)
- TRIR (telomerase RNA component interacting RNase)
- DCLRE1B (DNA cross-link repair 1B)
- ENPP1 (ectonucleotide pyrophosphatase/phosphodiesterase 1)
- RAD50 (RAD50 double strand break repair protein)
- ENPP3 (ectonucleotide pyrophosphatase/phosphodiesterase 3)
- EXOSC9 (exosome component 9)
- ISG20L2 (interferon stimulated exonuclease gene 20 like 2)
- WRN (WRN RecQ like helicase)
- EXOSC2 (exosome component 2)
- XRN2 (5'-3' exoribonuclease 2)
- EXD2 (exonuclease 3'-5' domain containing 2)
- NME7 (NME/NM23 family member 7)
- EXD1 (exonuclease 3'-5' domain containing 1)
- MRE11 (MRE11 double strand break repair nuclease)
- ERI1 (exoribonuclease 1)
- EXOSC4 (exosome component 4)
- EXOSC5 (exosome component 5)
- DXO (decapping exoribonuclease)
- EXOSC8 (exosome component 8)
- EXOG (exo/endonuclease G)
- EXOSC1 (exosome component 1)
- CNOT6 (CCR4-NOT transcription complex subunit 6)
- EXOSC10 (exosome component 10)
- APEX1 (apurinic/apyrimidinic endodeoxyribonuclease 1)

Gene list: exonuclease activity
Catalysis of the hydrolysis of ester linkages within nucleic acids by removing nucleotide residues from the 3' or 5' end. (Gene Ontology, GO_0004527)
Link: http://amigo.geneontology.org/amigo/term/GO:0004527
